hsa-miR-3923
Homo sapiens, DIANA-TarBase v9

Targets supported by HITS-CLIP (2):
- C5orf24 (chromosome 5 open reading frame 24)
- KDM7A (lysine demethylase 7A)

Targets supported by PAR-CLIP (26):
- PLAG1 (PLAG1 zinc finger)
- RBPJ (recombination signal binding protein for immunoglobulin kappa J region)
- PUM2 (pumilio RNA binding family member 2)
- NAA50 (N-alpha-acetyltransferase 50, NatE catalytic subunit)
- TOX4 (TOX high mobility group box family member 4)
- DDHD1 (DDHD domain containing 1)
- ORMDL3 (ORMDL sphingolipid biosynthesis regulator 3)
- EPC2 (enhancer of polycomb 2)
- IPO11 (importin 11)
- WNK1 (WNK lysine deficient protein kinase 1)
- NUCKS1 (nuclear casein kinase and cyclin dependent kinase substrate 1)
- CRK (CRK proto-oncogene, adaptor protein)
- PSMG2 (proteasome assembly chaperone 2)
- SPART (spartin)
- WDR43 (WD repeat domain 43)
- ZC3H7A (zinc finger CCCH-type containing 7A)
- TNRC6A (trinucleotide repeat containing adaptor 6A)
- PPP1R12A (protein phosphatase 1 regulatory subunit 12A)
- KLF13 (KLF transcription factor 13)
- SKA2 (spindle and kinetochore associated complex subunit 2)
- CCSAP (centriole, cilia and spindle associated protein)
- PKD2 (polycystin 2, transient receptor potential cation channel)
- ARPP19 (cAMP regulated phosphoprotein 19)
- EEA1 (early endosome antigen 1)
- ZNF207 (zinc finger protein 207)
- UBE2K (ubiquitin conjugating enzyme E2 K)
